decreased satellite cell number
Mus musculus, Mouse Genome Informatics, Mammalian Phenotype annotations of single-gene genotypes

less than the normal number of unfused cells in muscle that play a role in muscle regeneration

Identifier: MP:0003833
Synonyms: decreased number of satellite cells; reduced satellite cell number
Parent terms: is a abnormal skeletal muscle morphology

Genes whose perturbation gives this phenotype (3):
- Pax7 (paired box 7): Pax7<tm2Pgr>/Pax7<tm2Pgr> PMID:15282552
- Prmt7 (protein arginine N-methyltransferase 7): Prmt7<tm1.2Rchd>/Prmt7<tm1.2Rchd> PMID:26854227
- Selenon (selenoprotein N): Selenon<tm1.2Mred>/Selenon<tm1.2Mred> PMID:21131290
